SB 203186
Homo sapiens, DSigDB

Evidence: ChEMBL activity

Targets (2):
- CYP1A2 (cytochrome P450 family 1 subfamily A member 2): AC50 15848.9 nM; AC50 12589.2 nM
- CYP2C9 (cytochrome P450 family 2 subfamily C member 9): AC50 1995.26 nM; Potency 1995.3 nM
